Organism: Danio rerio
Source: Gene Ontology annotations
Aspect: cellular component
Evidence codes: IBA biological aspect of ancestor; IEA electronic annotation; ISS sequence or structural similarity

Genes annotated directly (8):
- cnot1: part of, ISS
- cnot10: part of, IEA; ISS; IBA
- cnot11: part of, IEA; ISS; IBA
- cnot4a: part of, IEA; IBA
- cnot6l: part of, ISS; IBA
- cnot7: part of, IEA; ISS
- cnot9: part of, IEA; ISS
- patl1 (PAT1 homolog 1, processing body mRNA decay factor): colocalizes with, ISS

Further genes annotated to more specific terms (2):
- cnot2
- cnot3a

GO term: CCR4-NOT complex
The Ccr4-Not complex is an eukaryotically conserved deadenylase that can initiate cytoplasmic mRNA decay, and reduce translation by releasing poly(A)-binding protein (Pab1/PABPC1). Ccr4-Not contains seven core subunits, including two poly(A)-specific exonucleases, Ccr4/CNOT6/CNOT6L and Caf1/Pop2/CNOT7/CNOT8.
Identifier: GO:0030014
Parent terms: is a intracellular protein-containing complex
Child terms with annotated genes: CCR4-NOT core complex (5)
